Organism: Rattus norvegicus
Source: Gene Ontology annotations
Aspect: biological process
Evidence codes: IDA direct assay; IMP mutant phenotype; ISS sequence or structural similarity

Genes annotated directly (3):
- Epha7 (Eph receptor A7): involved in, ISS
- Ppp2ca (protein phosphatase 2 catalytic subunit alpha): acts upstream of or within, IMP PMID:19029245
- Ppp2r5b (protein phosphatase 2, regulatory subunit B', beta): acts upstream of or within, IDA PMID:19029245; IMP PMID:19029245

Further genes annotated to more specific terms (3):
Errfi1, Chp1, Ngf

GO term: regulation of protein autophosphorylation
Any process that modulates the frequency, rate or extent of addition of the phosphorylation by a protein of one or more of its own residues.
Identifier: GO:0031952
Synonyms: regulation of protein amino acid autophosphorylation
Parent terms: is a regulation of protein phosphorylation
Regulates: regulates protein autophosphorylation
Child terms with annotated genes: negative regulation of protein autophosphorylation (2); positive regulation of protein autophosphorylation (1)
